Ebstein-Bezieau neurodevelopmental syndrome
Saccharomyces cerevisiae S288C, Alliance of Genome Resources disease annotations

A autosomal dominant intellectual developmental disorder characterized by neurodevelopmental delay, intellectual disability, and varying congenital malformations, most commonly skeletal and cardiac, that has material basis in heterozygous mutation in the PSMC3 gene on chromosome 11p13.

Identifier: DOID:0070693
Parent terms: is a autosomal dominant intellectual developmental disorder
Evidence codes: IEA electronic annotation

Associated genes (1):
- RPT5 (proteasome regulatory particle base subunit RPT5): implicated via orthology, IEA based on PSMC3 (Hsa)
